# deubiquitinase activator activity

Organism: Xenopus tropicalis
Source: Gene Ontology annotations
Aspect: molecular function
Evidence codes: IBA biological aspect of ancestor; ISS sequence or structural similarity

Binds to and increases the activity of a deubiquitinase.

Genes annotated directly (2):
- wdr20 (WD repeat domain 20): enables, IBA
- wdr48 (WD repeat domain 48): enables, ISS

Identifier: GO:0035800
Parent terms: is a peptidase activator activity
